Organism: Drosophila melanogaster
Source: Gene Ontology annotations
Aspect: biological process
Evidence codes: IBA biological aspect of ancestor; IEA electronic annotation

Genes annotated directly (3):
- betaGlu (beta glucuronidase): involved in, IEA
- CG15117 (uncharacterized protein): involved in, IEA
- Sgsh (N-sulfoglucosamine sulfohydrolase): involved in, IBA

Further genes annotated to more specific terms (8):
- PGRP-SC1b (Peptidoglycan recognition protein SC1b)
- PGRP-LB (Peptidoglycan recognition protein LB)
- GNBP1 (Gram-negative bacteria binding protein 1)
- PGRP-SC2 (Peptidoglycan recognition protein SC2)
- PGRP-SA (Peptidoglycan recognition protein SA)
- PGRP-SB2 (Peptidoglycan recognition protein SB2)
- PGRP-SC1a (Peptidoglycan recognition protein SC1a)
- PGRP-SB1 (Peptidoglycan recognition protein SB1)

GO term: glycosaminoglycan catabolic process
The chemical reactions and pathways resulting in the breakdown of glycosaminoglycans, any one of a group of linear polysaccharides composed of repeating disaccharide units.
Identifier: GO:0006027
Synonyms: glycosaminoglycan breakdown; glycosaminoglycan catabolism; glycosaminoglycan degradation
Parent terms: is a aminoglycan catabolic process; is a glycosaminoglycan metabolic process
Child terms with annotated genes: peptidoglycan catabolic process (8)
